Organism: Homo sapiens
Source: Enrichr library Jensen COMPARTMENTS (part 1 of 3)
Set type: proteins located in a subcellular compartment
Resource: http://compartments.jensenlab.org/

Genes (6373):
61E3, A4GALT, A4GNT, A5PLQ8, AADAC, AADACL2, AADACL4, AAK1, ABCA1, ABCA10, ABCA12, ABCA13, ABCA2, ABCA3, ABCA4, ABCA5, ABCA6, ABCA7, ABCA8, ABCA9, ABCB1, ABCB10, ABCB11, ABCB4, ABCB5,
ABCB6, ABCB7, ABCB8, ABCB9, ABCC1, ABCC10, ABCC11, ABCC12, ABCC2, ABCC3, ABCC4, ABCC5, ABCC6, ABCC8, ABCC9, ABCD1, ABCD2, ABCD3, ABCD4, ABCF2, ABCG1, ABCG2, ABCG4, ABCG5, ABCG8,
ABHD1, ABHD12, ABHD13, ABHD14A, ABHD16A, ABHD2, ABHD3, ABHD4, ABHD6, ABI1, ABL1, ABL2, ABTB3, ACBD3, ACBD5, ACE, ACE2, ACER1, ACER2, ACER3, ACHE, ACKR1, ACKR2, ACKR3, ACKR4,
ACKR5, ACP1, ACP2, ACP3, ACP4, ACP5, ACSL1, ACSL3, ACSL4, ACSL5, ACSL6, ACVR1, ACVR1B, ACVR1C, ACVR2A, ACVR2B, ACVRL1, ACY3, ADA, ADAM10, ADAM11, ADAM12, ADAM15, ADAM17, ADAM18,
ADAM19, ADAM2, ADAM20, ADAM21, ADAM22, ADAM23, ADAM28, ADAM29, ADAM30, ADAM32, ADAM33, ADAM7, ADAM8, ADAM9, ADCK2, ADCK5, ADCY1, ADCY2, ADCY3, ADCY4, ADCY5, ADCY6, ADCY7, ADCY8, ADCY9,
ADCYAP1R1, ADGRA1, ADGRA2, ADGRA3, ADGRB1, ADGRB2, ADGRB3, ADGRD1, ADGRD2, ADGRE1, ADGRE2, ADGRE3, ADGRE5, ADGRF1, ADGRF2P, ADGRF3, ADGRF4, ADGRF5, ADGRG1, ADGRG2, ADGRG3, ADGRG4, ADGRG5, ADGRG6, ADGRG7,
ADGRL1, ADGRL2, ADGRL3, ADGRL4, ADGRV1, ADIG, ADIPOR1, ADIPOR2, ADORA1, ADORA2A, ADORA2B, ADORA3, ADRA1A, ADRA1B, ADRA1D, ADRA2A, ADRA2B, ADRA2C, ADRB1, ADRB2, ADRB3, ADRM1, ADTRP, AFG3L2, AFTPH,
AGER, AGMO, AGPAT1, AGPAT2, AGPAT3, AGPAT4, AGPAT5, AGRN, AGTR1, AGTR2, AGTRAP, AHCYL1, AHNAK, AHNAK2, AIF1, AIF1L, AIFM2, AIG1, AJAP1, AKAP1, AKAP6, AKAP7, AKAP9, AKR1A1, AKT2,
ALCAM, ALDH3A1, ALDH3A2, ALG1, ALG10, ALG10B, ALG11, ALG12, ALG13, ALG14, ALG2, ALG3, ALG5, ALG6, ALG8, ALG9, ALK, ALOX15, ALOX15B, ALOX5AP, ALPG, ALPI, ALPL, ALPP, AMFR,
AMHR2, AMIGO1, AMIGO2, AMIGO3, AMN, AMOT, AMOTL1, AMOTL2, AMPH, ANGPT1, ANK1, ANK2, ANK3, ANKAR, ANKH, ANKLE1, ANKLE2, ANKRD13C, ANKRD46, ANKS1B, ANKS4B, ANKZF1, ANO1, ANO10, ANO2,
ANO3, ANO4, ANO5, ANO6, ANO7, ANO8, ANO9, ANPEP, ANTKMT, ANTXR1, ANTXR2, ANTXRL, ANXA1, ANXA13, ANXA2, ANXA5, ANXA7, AOC3, AP1B1, AP1G1, AP1G2, AP1M1, AP1M2, AP1S1, AP1S2,
AP1S3, AP2A1, AP2A2, AP2B1, AP2M1, AP2S1, AP3B1, AP3B2, AP3D1, AP3M1, AP3M2, AP3S1, AP3S2, AP4B1, AP4E1, AP4M1, AP4S1, AP5B1, AP5M1, AP5S1, AP5Z1, APBB1, APBB1IP, APC, APC2,
APCDD1, APCDD1L, APH1A, APH1B, APLNR, APLP1, APLP2, APMAP, APOB, APOL1, APOL2, APOLD1, APOM, APOO, APOOL, APP, APRG1, AQP1, AQP10, AQP11, AQP12A, AQP12B, AQP2, AQP3, AQP4,
AQP5, AQP6, AQP7, AQP8, AQP9, ARC, ARCN1, AREG, ARF1, ARF4, ARF6, ARFGEF3, ARHGAP32, ARHGAP42, ARHGAP44, ARHGEF18, ARHGEF2, ARHGEF4, ARID3A, ARID3C, ARIH2OS, ARL13B, ARL2, ARL6, ARL6IP1,
ARL6IP5, ARL6IP6, ARLN, ARMC10, ARMCX1, ARMCX2, ARMCX3, ARMCX4, ARMCX6, ARMH3, ARMH4, ARPC1A, ARPC2, ARRB1, ARRB2, ARSH, ART1, ART3, ART4, ARV1, ASAH2, ASGR1, ASGR2, ASIC1, ASIC2,
ASIC3, ASIC4, ASIC5, ASPH, ASPHD1, ASPHD2, ASPNAT, ASPRV1, ASPSCR1, ASTN1, ASTN2, ATAD1, ATAD3A, ATAT1, ATF4, ATF6, ATF6B, ATG14, ATG2A, ATG2B, ATG9A, ATL1, ATL2, ATL3, ATP10A,
ATP10B, ATP10D, ATP11A, ATP11B, ATP11C, ATP12A, ATP13A1, ATP13A2, ATP13A3, ATP13A4, ATP13A5, ATP1A1, ATP1A2, ATP1A3, ATP1A4, ATP1B1, ATP1B2, ATP1B3, ATP1B4, ATP2A1, ATP2A2, ATP2A3, ATP2B1, ATP2B2, ATP2B3,
ATP2B4, ATP2C1, ATP2C2, ATP4A, ATP4B, ATP5F1A, ATP5F1B, ATP5F1C, ATP5F1D, ATP5F1E, ATP5F1EP2, ATP5MC1, ATP5MC2, ATP5MC3, ATP5ME, ATP5MF, ATP5MG, ATP5MGL, ATP5MJ, ATP5MK, ATP5PB, ATP5PD, ATP5PF, ATP5PO, ATP6AP1,
ATP6AP1L, ATP6AP2, ATP6V0A1, ATP6V0A2, ATP6V0A4, ATP6V0B, ATP6V0C, ATP6V0D1, ATP6V0D2, ATP6V0E1, ATP6V0E2, ATP6V1A, ATP6V1B1, ATP6V1B2, ATP6V1C1, ATP6V1C2, ATP6V1D, ATP6V1E1, ATP6V1E2, ATP6V1F, ATP6V1G1, ATP6V1G2, ATP6V1G3, ATP6V1H, ATP7A,
ATP7B, ATP8A1, ATP8A2, ATP8B1, ATP8B2, ATP8B3, ATP8B4, ATP9A, ATP9B, ATPSCKMT, ATRAID, ATRN, ATRNL1, AUP1, AVL9, AVPR1A, AVPR1B, AVPR2, AWAT1, AWAT2, AXIN1, AXL, AZU1, B2M, B3GALNT1,
B3GALNT2, B3GALT1, B3GALT2, B3GALT4, B3GALT5, B3GALT6, B3GAT1, B3GAT2, B3GAT3, B3GLCT, B3GNT1, B3GNT2, B3GNT3, B3GNT4, B3GNT5, B3GNT6, B3GNT7, B3GNT8, B3GNT9, B4GALNT1, B4GALNT2, B4GALNT3, B4GALNT4, B4GALT1, B4GALT2,
B4GALT3, B4GALT4, B4GALT5, B4GALT6, B4GALT7, BACE1, BACE2, BAK1, BAMBI, BAX, BBS1, BBS2, BBS4, BBS5, BBS7, BBS9, BCAM, BCAN, BCAP29, BCAP31, BCL10, BCL2, BCL2L1, BCL2L10, BCL2L11,
BCL2L13, BCR, BCS1L, BDH1, BDKRB1, BDKRB2, BEAN1, BECN1, BEST1, BEST2, BEST3, BEST4, BET1, BET1L, BFAR, BID, BIK, BIN1, BIN2, BIRC2, BIRC3, BLCAP, BLK, BLOC1S6, BLTP1,
BMP2, BMPR1A, BMPR1B, BMPR2, BMX, BNIP1, BNIP3, BNIP3L, BOC, BOK, BORCS5, BPI, BPNT2, BRI3, BRI3BP, BRICD5, BRS3, BSCL2, BSG, BSND, BST1, BST2, BTC, BTK, BTLA,
BTN1A1, BTN2A1, BTN2A2, BTN3A1, BTN3A2, BTN3A3, BTNL2, BTNL3, BTNL8, BTNL9, C10orf105, C11orf24, C11orf87, C14orf132, C14orf180, C16orf54, C17orf78, C19orf12, C19orf18, C19orf38, C1GALT1, C1GALT1C1, C1orf115, C1orf159, C1orf162,
C1orf185, C1orf210, C1QTNF1, C1QTNF5, C20orf141, C2CD2L, C2CD5, C3AR1, C3orf18, C3orf49, C3orf52, C3orf80, C3W5P5, C5, C5AR1, C5AR2, C5orf15, C6, C6ORF50, C6orf89, C7, C8A, C8B, C8G, C8orf17,
C9, C9IZ59, C9JNC2, C9orf57, CA11, CA12, CA14, CA2, CA4, CA9, CABP1, CABP7, CACFD1, CACHD1, CACNA1A, CACNA1B, CACNA1C, CACNA1D, CACNA1E, CACNA1F, CACNA1G, CACNA1H, CACNA1I, CACNA1S, CACNA2D1,
CACNA2D2, CACNA2D3, CACNA2D4, CACNB1, CACNB2, CACNB3, CACNB4, CACNG1, CACNG2, CACNG3, CACNG4, CACNG5, CACNG6, CACNG7, CACNG8, CADM1, CADM2, CADM3, CADM4, CADPS2, CALCR, CALCRL, CALHM1, CALHM2, CALHM3,
CALHM4, CALHM5, CALHM6, CALN1, CALR, CALU, CALY, CAMK2A, CAMK2B, CAMK2D, CAMK2G, CAMK2N1, CAMLG, CANT1, CANX, CAPN2, CAPN3, CAPRIN1, CARD11, CARD19, CARMIL2, CASD1, CASK, CASP10, CASP3,
CASP4, CASP8, CASQ1, CASQ2, CASR, CATSPER1, CATSPER2, CATSPER3, CATSPER4, CATSPERB, CATSPERD, CATSPERE, CATSPERG, CATSPERQ, CAV1, CAV2, CAV3, CAVIN1, CAVIN2, CAVIN3, CBARP, CBL, CBLB, CBLC, CBLIF,
CBLN1, CCDC107, CCDC136, CCDC167, CCDC180, CCDC47, CCDC51, CCDC90B, CCKAR, CCKBR, CCPG1, CCR1, CCR10, CCR2, CCR3, CCR4, CCR5, CCR6, CCR7, CCR8, CCR9, CCRL2, CD101, CD109, CD14,
CD151, CD160, CD163, CD163L1, CD164, CD164L2, CD177, CD180, CD19, CD1A, CD1B, CD1C, CD1D, CD1E, CD2, CD200, CD200R1, CD200R1L, CD207, CD209, CD22, CD226, CD244, CD247, CD248,
CD27, CD274, CD276, CD28, CD300A, CD300C, CD300E, CD300LB, CD300LD, CD300LF, CD300LG, CD302, CD320, CD33, CD34, CD36, CD37, CD38, CD3D, CD3E, CD3G, CD4, CD40, CD40LG, CD44,
CD46, CD47, CD48, CD5, CD52, CD53, CD55, CD58, CD59, CD6, CD63, CD68, CD69, CD7, CD70, CD72, CD74, CD79A, CD79B, CD80, CD81, CD82, CD83, CD84, CD86,
CD8A, CD8B, CD9, CD93, CD96, CD99, CD99L2, CDAN1, CDC42, CDC42SE2, CDC50A, CDC50B, CDC50CP, CDCP1, CDH1, CDH10, CDH11, CDH12, CDH13, CDH15, CDH16, CDH17, CDH18, CDH19, CDH2,
CDH20, CDH22, CDH23, CDH24, CDH26, CDH3, CDH4, CDH5, CDH6, CDH7, CDH8, CDH9, CDHR1, CDHR2, CDHR3, CDHR4, CDHR5, CDIPT, CDK16, CDK5, CDKAL1, CDKL5, CDON, CDRT15L2, CDS1,
CDS2, CEACAM1, CEACAM19, CEACAM21, CEACAM3, CEACAM4, CEACAM5, CEACAM6, CEACAM7, CEACAM8, CEBPZOS, CEL, CELSR1, CELSR2, CELSR3, CEMIP, CEMIP2, CEND1, CEPT1, CERK, CERS1, CERS2, CERS3, CERS4, CERS5,
CERS6, CERT1, CFAP126, CFAP65, CFAP95, CFC1, CFL1, CFLAR, CFTR, CH25H, CHCHD3, CHCHD6, CHERP, CHL1, CHMP1A, CHMP1B, CHMP2A, CHMP2B, CHMP3, CHMP4A, CHMP4B, CHMP4C, CHMP6, CHMP7, CHODL,
CHPF, CHPF2, CHPT1, CHRFAM7A, CHRM1, CHRM2, CHRM3, CHRM4, CHRM5, CHRNA1, CHRNA10, CHRNA2, CHRNA3, CHRNA4, CHRNA5, CHRNA6, CHRNA7, CHRNA9, CHRNB1, CHRNB2, CHRNB3, CHRNB4, CHRND, CHRNE, CHRNG,
CHST1, CHST10, CHST11, CHST12, CHST13, CHST14, CHST15, CHST2, CHST3, CHST4, CHST5, CHST6, CHST7, CHST8, CHST9, CHSY1, CHSY3, CHUK, CIB1, CIP2A, CISD1, CISD2, CKAP4, CKLF, CLASP2,
CLCA1, CLCA2, CLCA4, CLCC1, CLCN1, CLCN2, CLCN3, CLCN4, CLCN5, CLCN6, CLCN7, CLCNKA, CLCNKB, CLDN1, CLDN10, CLDN11, CLDN12, CLDN14, CLDN15, CLDN16, CLDN17, CLDN18, CLDN19, CLDN2, CLDN20,
CLDN22, CLDN23, CLDN24, CLDN25, CLDN3, CLDN4, CLDN5, CLDN6, CLDN7, CLDN8, CLDN9, CLDND1, CLDND2, CLEC10A, CLEC12A, CLEC12B, CLEC14A, CLEC17A, CLEC1A, CLEC1B, CLEC2A, CLEC2B, CLEC2D, CLEC2L, CLEC4A,
CLEC4C, CLEC4D, CLEC4E, CLEC4F, CLEC4G, CLEC4M, CLEC5A, CLEC6A, CLEC7A, CLEC9A, CLECL1, CLGN, CLIC1, CLIC2, CLIC3, CLIC4, CLIC5, CLIC6, CLIP3, CLMN, CLMP, CLN3, CLN5, CLN6, CLN8,
CLPTM1, CLPTM1L, CLRN1, CLRN2, CLRN3, CLSTN1, CLSTN2, CLSTN3, CLTA, CLTB, CLTC, CLTCL1, CLTRN, CMKLR1, CMKLR2, CMTM1, CMTM2, CMTM3, CMTM4, CMTM5, CMTM6, CMTM7, CMTM8, CMTR2, CNEP1R1,
CNGA1, CNGA2, CNGA3, CNGA4, CNGB1, CNGB3, CNIH1, CNIH2, CNIH3, CNIH4, CNKSR2, CNMD, CNNM1, CNNM2, CNNM3, CNNM4, CNPPD1, CNPY2, CNR1, CNR2, CNST, CNTFR, CNTN1, CNTN2, CNTN3,
CNTN4, CNTN5, CNTN6, CNTNAP1, CNTNAP2, CNTNAP3, CNTNAP3B, CNTNAP4, CNTNAP5, COA1, COA3, COL13A1, COL15A1, COL17A1, COL23A1, COL25A1, COLCA1, COLEC12, COMT, COMTD1, COPA, COPB1, COPB2, COPE, COPG1,
COPG2, COPZ1, COPZ2, COQ2, COQ5, COQ7, COQ8A, COQ8B, CORIN, CORO1A, CORO1C, CORO7, CORO7-PAM16, COX10, COX11, COX14, COX15, COX16, COX18, COX20, COX4I1, COX4I2, COX5A, COX5B, COX6A1,
COX6A2, COX6B2, COX6C, COX7A1, COX7A2, COX7A2L, COX7B, COX7B2, COX7C, COX8A, COX8C, COXFA4, COXFA4L2, COXFA4L3, CPD, CPE, CPEB1, CPEB3, CPEB4, CPLANE1, CPLX1, CPLX2, CPM, CPO, CPT1A,
CPT1B, CPT1C, CPTP, CR1, CR2, CRB1, CRB2, CRB3, CREB3, CREB3L1, CREB3L2, CREB3L3, CREB3L4, CRELD1, CRHR1, CRHR2, CRIM1, CRIPTO, CRLF2, CRLS1, CRTAM, CRYAB, CSF1, CSF1R, CSF2RA,
CSF2RB, CSF3R, CSGALNACT1, CSGALNACT2, CSK, CSMD1, CSMD2, CSMD3, CSPG4, CSPG5, CT83, CTAGE1, CTAGE4, CTAGE8, CTAGE9, CTDNEP1, CTLA4, CTNNA1, CTNNA2, CTNNB1, CTNS, CTSD, CTSV, CTTN, CTXN1,
CTXN2, CTXN3, CUBN, CUX1, CUZD1, CWH43, CX3CL1, CX3CR1, CXADR, CXCL10, CXCL12, CXCL16, CXCL9, CXCR1, CXCR2, CXCR3, CXCR4, CXCR5, CXCR6, CXorf66, CYB561, CYB561A3, CYB561D1, CYB561D2, CYB5A,
CYB5B, CYB5R1, CYB5R2, CYB5R3, CYB5R4, CYB5R5, CYBA, CYBB, CYBC1, CYBRD1, CYC1, CYCS, CYLD, CYP17A1, CYP19A1, CYP1A1, CYP1A2, CYP1B1, CYP20A1, CYP21A2, CYP26A1, CYP26B1, CYP26C1, CYP2A13, CYP2A6,
CYP2A7, CYP2B6, CYP2C18, CYP2C19, CYP2C8, CYP2C9, CYP2D6, CYP2E1, CYP2F1, CYP2J2, CYP2R1, CYP2S1, CYP2U1, CYP2W1, CYP39A1, CYP3A4, CYP3A43, CYP3A5, CYP3A7, CYP46A1, CYP4A11, CYP4A22, CYP4B1, CYP4F11, CYP4F12,
CYP4F2, CYP4F22, CYP4F3, CYP4V2, CYP4X1, CYP4Z1, CYP51A1, CYP7A1, CYP7B1, CYP8B1, CYS1, CYSLTR1, CYSLTR2, CYSTM1, CYTH1, CYTH3, CYYR1, DAB2, DAB2IP, DAD1, DAG1, DAGLA, DAGLB, DAPK3, DBH,
DCAF17, DCBLD1, DCBLD2, DCC, DCHS1, DCHS2, DCLK1, DCST1, DCST2, DCSTAMP, DCT, DDN, DDOST, DDR1, DDR2, DDRGK1, DEGS1, DEGS2, DEMA1, DENND1A, DENND5B, DERL1, DERL2, DERL3, DGAT1,
DGAT2, DGAT2L6, DGCR2, DGKE, DGKI, DHCR24, DHCR7, DHDDS, DHODH, DHRS3, DHRS4, DHRS7B, DHRS7C, DHRS9, DIABLO, DIAPH1, DIO1, DIO2, DIO3, DIPK1A, DIPK1B, DIPK1C, DIPK2A, DISC1, DISP1,
DISP2, DISP3, DLC1, DLG1, DLG2, DLG3, DLG4, DLGAP1, DLGAP2, DLGAP3, DLK1, DLK2, DLL1, DLL3, DLL4, DMAC1, DMAC2L, DMBT1, DMD, DMPK, DMTN, DNAI2, DNAJA1, DNAJA3, DNAJB12,
DNAJB14, DNAJB9, DNAJC1, DNAJC14, DNAJC15, DNAJC16, DNAJC18, DNAJC19, DNAJC22, DNAJC25, DNAJC3, DNAJC4, DNER, DNM1, DNM1L, DNM2, DOLK, DOLPP1, DPAGT1, DPEP1, DPEP2, DPEP3, DPM1, DPM2, DPM3,
DPP10, DPP4, DPP6, DPY19L1, DPY19L2, DPY19L3, DPY19L4, DRAM1, DRAM2, DRD1, DRD2, DRD3, DRD4, DRD5, DRP2, DSC1, DSC2, DSC3, DSCAM, DSCAML1, DSE, DSEL, DSG1, DSG2, DSG3,
DSG4, DSP, DST, DSTYK, DTNA, DTNBP1, DUOX1, DUOX2, DUOXA1, DUOXA2, DUSP21, DUSP3, DVL2, DYNAP, DYSF, E9PJC4, EBAG9, EBP, EBPL, ECE1, ECE2, ECEL1, ECSCR, EDA, EDA2R,
EDAR, EDEM1, EDNRA, EDNRB, EEA1, EEF1A1, EEF1A2, EEF2, EFHD2, EFNA1, EFNA2, EFNA3, EFNA4, EFNA5, EFNB1, EFNB2, EFNB3, EGF, EGFR, EHD1, EHD2, EHD3, EI24, EIF2AK3, EIF5A,
EIF5A2, EIF5AL1, ELAPOR1, ELAPOR2, ELFN1, ELFN2, ELOA, ELOA2, ELOA3BP, ELOA3DP, ELOA3P, ELOVL1, ELOVL2, ELOVL3, ELOVL4, ELOVL5, ELOVL6, ELOVL7, EMB, EMC1, EMC10, EMC2, EMC3, EMC4, EMC6,
EMC7, EMC8, EMC9, EMCN, EMD, EMP1, EMP2, EMP3, ENG, ENOX2, ENPEP, ENPP1, ENPP2, ENPP3, ENPP4, ENPP5, ENPP6, ENPP7, ENTPD1, ENTPD2, ENTPD3, ENTPD4, ENTPD6, ENTPD7, ENTPD8,
ENTREP1, ENTREP2, ENTREP3, EPB41, EPB41L1, EPB41L2, EPB41L3, EPB41L4A, EPB41L4B, EPB41L5, EPCAM, EPGN, EPHA1, EPHA10, EPHA2, EPHA3, EPHA4, EPHA5, EPHA6, EPHA7, EPHA8, EPHB1, EPHB2, EPHB3, EPHB4,
EPHB6, EPHX1, EPHX4, EPN1, EPN2, EPN3, EPOR, EPS15, EPS15L1, EPS8, EPS8L1, EPS8L2, EQTN, ERAP1, ERAP2, ERBB2, ERBB3, ERBB4, ERBIN, ERC1, ERC2, EREG, ERG28, ERGIC1, ERGIC2,
ERGIC3, ERLIN1, ERLIN2, ERLN, ERMAP, ERMARD, ERMP1, ERN1, ERN2, ERO1A, ERO1B, ERP44, ERRFI1, ERVFRD-1, ERVMER34-1, ERVV-1, ERVV-2, ERVW-1, ESAM, ESR1, ESYT1, ESYT2, ESYT3, ETFDH, EVA1A,
EVA1B, EVA1C, EVC, EVC2, EVI2A, EVI2B, EXOC1, EXOC4, EXOC7, EXT1, EXT2, EXTL1, EXTL2, EXTL3, EZR, F10, F11R, F2R, F2RL1, F2RL2, F2RL3, F3, F5H6K3, F5H8K0, FA2H,
FAABTP, FAAH, FAAH2, FADD, FADS1, FADS2, FADS3, FADS6, FAF1, FAF2, FAIM2, FAM151A, FAM156A, FAM156B, FAM162A, FAM162B, FAM163A, FAM163B, FAM168B, FAM170B, FAM171A1, FAM171A2, FAM171B, FAM174A, FAM174B,
FAM174C, FAM180B, FAM187A, FAM187B, FAM194C, FAM209A, FAM209B, FAM20B, FAM234A, FAM234B, FAM241A, FAM241B, FAM74A1, FAM74A3, FAM74A4, FAM8A1, FAP, FAR1, FAR2, FARP1, FARP2, FAS, FASLG, FAT1, FAT2,
FAT3, FAT4, FATE1, FAXC, FAXDC2, FBXO45, FCAMR, FCAR, FCER1A, FCER1G, FCER2, FCGR1A, FCGR1BP, FCGR2A, FCGR2B, FCGR3A, FCGR3B, FCGRT, FCHO1, FCHO2, FCMR, FCN1, FCRL1, FCRL2, FCRL3,
FCRL4, FCRL5, FCRL6, FDFT1, FER, FER1L6, FERMT1, FERMT2, FES, FFAR1, FFAR2, FFAR3, FFAR4, FGA, FGB, FGD2, FGD5, FGF8, FGFR1, FGFR2, FGFR3, FGFR4, FGFRL1, FGG, FGR,
FIBCD1, FICD, FIMP1, FIS1, FITM1, FITM2, FKBP10, FKBP11, FKBP14, FKBP1A, FKBP1B, FKBP2, FKBP3, FKBP4, FKBP5, FKBP6, FKBP7, FKBP8, FKBP9, FKBPL, FKRP, FKTN, FLNB, FLOT1, FLOT2,
FLRT1, FLRT2, FLRT3, FLT1, FLT3, FLT3LG, FLT4, FLVCR1, FLVCR2, FMN2, FMO1, FMO2, FMO3, FMO4, FMO5, FMO6P, FMR1, FMR1NB, FN1, FNBP1, FNDC10, FNDC3A, FNDC3B, FNDC4, FNDC5,
FNDC9, FOCAD, FOLH1, FOLR1, FOLR2, FOLR3, FOSL1, FOXRED1, FPR1, FPR2, FPR3, FRAS1, FREM1, FREM2, FREM3, FRK, FRMD3, FRMD5, FRMPD2, FRRS1, FRRS1L, FRS2, FRZB, FSCN1, FSHR,
FTCD, FUNDC1, FUNDC2, FURIN, FUT1, FUT2, FUT3, FUT4, FUT5, FUT6, FUT7, FUT8, FUT9, FXYD1, FXYD2, FXYD3, FXYD4, FXYD5, FXYD6, FXYD7, FYCO1, FYN, FZD1, FZD10, FZD2,
FZD3, FZD4, FZD5, FZD6, FZD7, FZD8, FZD9, G6PC1, G6PC2, G6PC3, G6PD, GABARAPL1, GABBR1, GABBR2, GABRA1, GABRA2, GABRA3, GABRA4, GABRA5, GABRA6, GABRB1, GABRB2, GABRB3, GABRD, GABRE,
GABRG1, GABRG2, GABRG3, GABRP, GABRQ, GABRR1, GABRR2, GABRR3, GAD2, GAL3ST1, GAL3ST2, GAL3ST3, GAL3ST4, GALNT1, GALNT10, GALNT11, GALNT12, GALNT13, GALNT14, GALNT15, GALNT16, GALNT17, GALNT18, GALNT2, GALNT3,
GALNT4, GALNT5, GALNT6, GALNT7, GALNT8, GALNT9, GALNTL5, GALNTL6, GALR1, GALR2, GALR3, GAP43, GAPT, GAS1, GASK1B, GBA2, GBGT1, GCGR, GCNT1, GCNT2, GCNT2P1, GCNT3, GCNT4, GCNT7, GDAP1,
GDE1, GDPD1, GDPD2, GDPD3, GDPD4, GDPD5, GEM, GET1, GET3, GFAP, GFRA1, GFRA2, GFRA3, GFRA4, GFRAL, GGA1, GGA2, GGA3, GGCX, GGT1, GGT2P, GGT5, GGT6, GGT7, GGTLC1,
GGTLC2, GGTLC3, GHITM, GHR, GHRHR, GHSR, GIMAP1, GIMAP2, GIMAP5, GINM1, GIPR, GJA1, GJA10, GJA3, GJA4, GJA5, GJA8, GJA9, GJB1, GJB2, GJB3, GJB4, GJB5, GJB6, GJB7,
GJC1, GJC2, GJC3, GJD2, GJD3, GJD4, GJE1, GLCE, GLDN, GLG1, GLIPR1, GLIPR1L2, GLMP, GLP1R, GLP2R, GLRA1, GLRA2, GLRA3, GLRA4, GLRB, GLT6D1, GLT8D1, GLT8D2, GM2A, GML,
GNA12, GNA13, GNA14, GNA15, GNAI1, GNAI2, GNAI3, GNAO1, GNAS, GNAT1, GNAT2, GNAT3, GNAZ, GNB1, GNB1L, GNG10, GNG11, GNG12, GNG13, GNG2, GNG3, GNG4, GNG5, GNG7, GNG8,
GNGT1, GNGT2, GNPTAB, GNRH1, GNRHR, GNRHR2, GOLGA3, GOLGA5, GOLGA7, GOLGB1, GOLIM4, GOLM1, GOLM2, GOLT1A, GOLT1B, GOPC, GOSR1, GOSR2, GP1BA, GP1BB, GP2, GP5, GP6, GP9, GPA33,
GPAA1, GPAM, GPAT2, GPAT3, GPAT4, GPBAR1, GPC1, GPC2, GPC3, GPC4, GPC5, GPC6, GPER1, GPHN, GPHRB, GPI, GPIHBP1, GPM6A, GPM6B, GPNMB, GPR101, GPR107, GPR108, GPR119, GPR12,
GPR132, GPR135, GPR137, GPR137B, GPR137C, GPR139, GPR141, GPR142, GPR143, GPR146, GPR148, GPR149, GPR15, GPR150, GPR151, GPR152, GPR153, GPR155, GPR156, GPR157, GPR158, GPR160, GPR161, GPR162, GPR17,
GPR171, GPR173, GPR174, GPR176, GPR179, GPR18, GPR180, GPR183, GPR19, GPR20, GPR21, GPR22, GPR25, GPR26, GPR27, GPR3, GPR31, GPR32, GPR34, GPR35, GPR37, GPR37L1, GPR39, GPR4, GPR42,
GPR45, GPR50, GPR52, GPR55, GPR6, GPR61, GPR62, GPR63, GPR65, GPR68, GPR75, GPR78, GPR82, GPR83, GPR84, GPR85, GPR87, GPR88, GPRC5A, GPRC5B, GPRC5C, GPRC5D, GPRC6A, GPSM1, GPX8,
GRAMD1A, GRAMD1B, GRAMD1C, GRAMD2A, GRAMD4, GRB2, GREB1, GREB1L, GRIA1, GRIA2, GRIA3, GRIA4, GRID1, GRID2, GRID2IP, GRIK1, GRIK2, GRIK3, GRIK4, GRIK5, GRIN1, GRIN2A, GRIN2B, GRIN2C, GRIN2D

Set: Membrane part
